Organism: Rattus norvegicus
Source: TISSUES (Jensen lab), knowledge channel; confidence from 1 to 5
Aspect: BrendaTissueOBO

Genes annotated directly: confidence 4, UniProtKB-RC (14):
Agtr1b, Atp5pf, Cox7c, Fahd2a, Gapdh, Hsd17b12, Laptm4a, Mdh2, Micos10, Ndufa9, Nudt22, Rpl19, Scg5, Uqcc2

Term: adenohypophysis
The anterior glandular lobe of the pituitary gland.
Identifier: BTO:0000040
Parent terms: part of anterior lobe
